# Rhinovirus B69 1B

Organism: Homo sapiens
Source: Enrichr library Virus-Host PPI P-HIPSTer 2020
Set type: human proteins that interact, or are predicted to interact, with a virus or viral protein
Resource: http://phipster.org/

Genes (30):
- APP (amyloid beta precursor protein)
- ATM (ATM serine/threonine kinase)
- BAG3 (BAG cochaperone 3)
- C4BPA (complement component 4 binding protein alpha)
- CD101 (CD101 molecule)
- CD46 (CD46 molecule)
- CD55 (CD55 molecule (Cromer blood group))
- CD8A (CD8 subunit alpha)
- CSMD1 (CUB and Sushi multiple domains 1)
- CSMD2 (CUB and Sushi multiple domains 2)
- CSMD3 (CUB and Sushi multiple domains 3)
- CSNK2A1 (casein kinase 2 alpha 1)
- FN1 (fibronectin 1)
- GRB2 (growth factor receptor bound protein 2)
- ICAM1 (intercellular adhesion molecule 1)
- IGSF3 (immunoglobulin superfamily member 3)
- NPM1 (nucleophosmin 1)
- SELP (selectin P)
- SFN (stratifin)
- SRC (SRC proto-oncogene, non-receptor tyrosine kinase)
- STAT1 (signal transducer and activator of transcription 1)
- STAT3 (signal transducer and activator of transcription 3)
- SVEP1 (sushi, von Willebrand factor type A, EGF and pentraxin domain containing 1)
- TIMD4 (T cell immunoglobulin and mucin domain containing 4)
- YWHAB (tyrosine 3-monooxygenase/tryptophan 5-monooxygenase activation protein beta)
- YWHAE (tyrosine 3-monooxygenase/tryptophan 5-monooxygenase activation protein epsilon)
- YWHAG (tyrosine 3-monooxygenase/tryptophan 5-monooxygenase activation protein gamma)
- YWHAH (tyrosine 3-monooxygenase/tryptophan 5-monooxygenase activation protein eta)
- YWHAQ (tyrosine 3-monooxygenase/tryptophan 5-monooxygenase activation protein theta)
- YWHAZ (tyrosine 3-monooxygenase/tryptophan 5-monooxygenase activation protein zeta)
